Organism: Homo sapiens
Source: miEAA, GO Annotations indirect mature

microRNAs (5):
- hsa-miR-101-5p
- hsa-miR-132-3p
- hsa-miR-16-5p
- hsa-miR-218-5p
- hsa-miR-26b-5p

microRNA set: DNA-dependent protein kinase-DNA ligase 4 complex (GO:0005958)
